Disulfiram Action Pathway
Homo sapiens, PathWhiz, Enrichment Map gene sets

Identifier: PW000431

Genes (23):
- ACSS1 (acyl-CoA synthetase short chain family member 1)
- ACSS2 (acyl-CoA synthetase short chain family member 2)
- ADH1A (alcohol dehydrogenase 1A (class I), alpha polypeptide)
- ADH1B (alcohol dehydrogenase 1B (class I), beta polypeptide)
- ALDH1B1 (aldehyde dehydrogenase 1 family member B1)
- ALDH2 (aldehyde dehydrogenase 2 family member)
- ALDH3A1 (aldehyde dehydrogenase 3 family member A1)
- AOC1 (amine oxidase copper containing 1)
- CAT (catalase)
- COMT (catechol-O-methyltransferase)
- CYP2E1 (cytochrome P450 family 2 subfamily E member 1)
- DBH (dopamine beta-hydroxylase)
- DCT (dopachrome tautomerase)
- DDC (dopa decarboxylase)
- FAH (fumarylacetoacetate hydrolase)
- GOT1 (glutamic-oxaloacetic transaminase 1)
- GSTZ1 (glutathione S-transferase zeta 1)
- HAAO (3-hydroxyanthranilate 3,4-dioxygenase)
- HGD (homogentisate 1,2-dioxygenase)
- MAOA (monoamine oxidase A)
- MIF (macrophage migration inhibitory factor)
- PNMT (phenylethanolamine N-methyltransferase)
- TYR (tyrosinase)
